# esophageal atresia

Organism: Rattus norvegicus
Source: Rat Genome Database disease ontology annotations
Evidence codes: ISO sequence orthology

Congenital abnormality characterized by the lack of full development of the ESOPHAGUS that commonly occurs with TRACHEOESOPHAGEAL FISTULA. Symptoms include excessive SALIVATION; GAGGING; CYANOSIS; and DYSPNEA.

Genes annotated directly (22):
- Ogt (O-linked N-acetylglucosamine (GlcNAc) transferase): ISO from ClinVar PMID:25741868
- Gstm1 (glutathione S-transferase mu 1): ISO PMID:20740495
- Hoxc4 (homeo box C4): ISO PMID:17211587
- Usp14 (ubiquitin specific peptidase 14): ISO from ClinVar PMID:25741868
- Polr2b (RNA polymerase II subunit B): ISO from ClinVar PMID:32641753
- Wbp11 (WW domain binding protein 11): ISO from ClinVar PMID:25741868
- Kif1a (kinesin family member 1A): ISO from ClinVar PMID:25741868
- Smad6 (SMAD family member 6): ISO from ClinVar PMID:28492532
- Ep300 (EP300 lysine acetyltransferase): ISO from ClinVar PMID:25741868
- Itsn1 (intersectin 1): ISO from ClinVar PMID:32641753
- Pcdh1 (protocadherin 1): ISO from ClinVar PMID:32641753
- Fgfr2 (fibroblast growth factor receptor 2): ISO from ClinVar PMID:10067911
- Disp1 (dispatched RND transporter family member 1): ISO from ClinVar PMID:25741868
- Mycn (MYCN proto-oncogene, bHLH transcription factor): ISO from ClinVar PMID:15821734
- Cdh23 (cadherin-related 23): ISO from ClinVar PMID:28492532
- Klhl17 (kelch-like family member 17): ISO from ClinVar PMID:32641753
- Loxhd1 (lipoxygenase homology PLAT domains 1): ISO from ClinVar PMID:24033266
- Eftud2 (elongation factor Tu GTP binding domain containing 2): ISO PMID:23188108; ISO from ClinVar PMID:25741868
- Lama1 (laminin subunit alpha 1): ISO from ClinVar PMID:25741868
- Chd7 (chromodomain helicase DNA binding protein 7): ISO from ClinVar PMID:15300250
- Tlr9 (toll-like receptor 9): ISO from ClinVar PMID:32641753
- Add1 (adducin 1): ISO from ClinVar PMID:32641753

Genes annotated directly: ISO from ClinVar (24):
Tent5a, Pde4d, Cdc27, Itgb1, Wdr13, Dst, Plk2, Cmip, Nags, Tert, Notch1, Drosha, C2cd4a, Insr, Stat5a, Dscam, Gabrg2, Tenm2, Sipa1, Rpgr, Atp6v0a1, Ambra1, Igsf3, Atp1a3

Further genes annotated to more specific terms (12):
Alx4, Tcf4, Ctnna3, Sox2, Six6, Kmt2d, Nog, Hnf1b, Shh, Sclt1, Gli2, Pax3

Identifier: DOID:10485
Synonyms: congenital atresia of esophagus; congenital imperforate esophagus; Esophageal Atresias; imperforate esophagus; oesophageal atresia
Parent terms: is a esophageal disease; is a Digestive System Abnormalities
Child terms with annotated genes: esophageal atresia/tracheoesophageal fistula (23); syndromic microphthalmia 3 (2)
